Organism: Canis lupus familiaris
Source: Gene Ontology annotations
Aspect: biological process
Evidence codes: IBA biological aspect of ancestor; IEA electronic annotation

Genes annotated directly (3):
- CTLA4 (cytotoxic T-lymphocyte associated protein 4): involved in, IEA; IBA
- IRF1 (interferon regulatory factor 1): involved in, IEA
- LAG3 (lymphocyte activating 3): involved in, IEA

GO term: negative regulation of regulatory T cell differentiation
Any process that stops, prevents, or reduces the rate of differentiation of regulatory T cells.
Identifier: GO:0045590
Synonyms: down regulation of regulatory T cell differentiation; down-regulation of regulatory T cell differentiation; downregulation of regulatory T cell differentiation; negative regulation of regulatory T lymphocyte differentiation; negative regulation of regulatory T-cell differentiation; negative regulation of regulatory T-lymphocyte differentiation
Parent terms: is a negative regulation of T cell differentiation; is a regulation of regulatory T cell differentiation
Regulates: negatively regulates regulatory T cell differentiation
